cisapride
Homo sapiens, DSigDB

Evidence: approved drug, PubChem bioassay activity

Targets (18):
- ABCB1 (ATP binding cassette subfamily B member 1)
- ADRA1D (adrenoceptor alpha 1D): IC50 0.189 uM
- ADRA2A (adrenoceptor alpha 2A): IC50 1.777 uM
- ADRA2B (adrenoceptor alpha 2B): IC50 1.148 uM
- ADRA2C (adrenoceptor alpha 2C): IC50 0.78 uM
- CYP2D6 (cytochrome P450 family 2 subfamily D member 6 (gene/pseudogene)): IC50 0.07 uM
- CYP3A4 (cytochrome P450 family 3 subfamily A member 4): IC50 0.3 uM
- DRD1 (dopamine receptor D1): IC50 1.7 uM
- DRD2 (dopamine receptor D2): IC50 0.227 uM; IC50 0.473 uM
- DRD3 (dopamine receptor D3): IC50 0.144 uM
- HMGCR (3-hydroxy-3-methylglutaryl-CoA reductase): IC50 3.37 uM
- HTR2A (5-hydroxytryptamine receptor 2A): IC50 0.00386 uM
- HTR2B (5-hydroxytryptamine receptor 2B): IC50 0.11 uM
- HTR2C (5-hydroxytryptamine receptor 2C): IC50 0.767 uM
- HTR4 (5-hydroxytryptamine receptor 4)
- KCNH2 (potassium voltage-gated channel subfamily H member 2): IC50 0.00646 uM; IC50 0.0065 uM; IC50 0.0067 uM; IC50 0.00676 uM
- SIGMAR1 (sigma receptor chaperone 1): IC50 0.994 uM
- SLC6A4 (solute carrier family 6 member 4): IC50 0.384 uM
